Set: UTSCC10
Species: Homo sapiens
Database: Enrichr library Tissue Protein Expression from ProteomicsDB
Set type: proteins with high abundance in a cell line or tissue by mass spectrometry
Resource: https://www.proteomicsdb.org/

Genes (301):
KRT23, SACS, IDNK, TTC14, SGPL1, CFAP92, DERL2, SLC35B3, OR52Z1, ZAN, CGRRF1, PIGQ, MMS22L, MAU2, SLC2A11, NBAS, ASIC4, IGDCC3, RETSAT, KNTC1, BMPR2, DKK1, TMEM214, SLC35B4, RPL7,
SLC25A35, COL8A1, SMG1, SCD5, EIF2B4, ELOVL7, TMEM147, C10orf67, TNFRSF11A, GATA5, DNAAF5, TYK2, ITGB4, GDF15, ZNF469, TMEM161A, DSP, SMUG1, GATM, UGCG, DHRS12, SLC43A3, PTAR1, CERS5, DSG1,
KRT80, GARRE1, NR1I3, NUBP2, KLHL20, WLS, NCBP1, KRT81, BICRA, SPZ1, TWIST1, HS3ST6, PAGE5, KYAT3, SAXO4, PITX3, DSE, DCT, SYCP1, MACC1, NEUROG2, LINC00208, CEACAM20, RPL26, CORIN,
TMEM138, GPAA1, PDZD9, B9D2, BTBD19, TESK1, SLC67A1, PTPMT1, HOXC5, CYP2F1, BMP2K, FLG, MKX, INCENP, MAP4K3, MAP1A, AZI2, NDUFB5, CDR2, IL9R, NR4A1, RPH3AL, DUSP5, DIMT1, HOXC13,
PKP2, IL5, SIK3, TACSTD2, KCNN4, KRT78, BTAF1, FAR1, KCNAB3, ZNF420, ATP6V0A4, ASB1, NCAPG2, ZNF20, SLC35E1, IL20RA, OR4K17, IRX6, BAZ1A, GPR174, MAGEB6, SFXN3, GJB5, CENPP, FASTKD5,
HARBI1, EFCAB11, RRP12, SLC25A22, TSPO, VRK2, UBE2W, LRFN3, CEPT1, MYO1H, POU4F2, PEX11B, PLGRKT, MEST, HEATR5B, HACD2, EPG5, ITGAD, HHAT, ADGB, AIG1, NBEAL2, GGCX, EPHX4, PLPP6,
MRPS2, TAP2, ANXA2R, PNPLA6, SMOX, PCGF3, NECAB3, DOCK11, TMPRSS9, DYNLT2B, NEMP2, ZNF440, KLRC3, RBM14, CCDC57, KCNB1, TGFBR2, ANKMY1, IL27, NT5DC2, TRAF7, FBXL14, CYP4X1, FADS1, ALG12,
ETV4, ZBED3, CIMAP1D, NCEH1, SH3BP4, BATF2, SUGP2, EMCN, RPP30, NTN3, DUSP1, EVPL, SPATA21, DOLK, DLL3, INTS7, KRTAP19-5, SLC27A4, MAGEE2, ZNF345, OR2V1, TOR4A, LONRF3, ZSWIM7, SUN1,
HHEX, PIGK, NLRC3, LRRC10B, MAB21L3, RHBDD2, PGM2L1, CTC1, OPN3, HSPB9, STAG1, RMP64, RGPD5, TAS2R8, TEC, RPL30, CCNQ, MSH2, IFT80, TGFBR1, PRAMEF1, TMEM18, MTPAP, THAP8, DZIP1L,
C8orf74, EIF2AK1, ANKRD22, SLC35B1, CEP70, FYN, RCE1, HLA-B, IQGAP3, CIBAR2, PIGB, ZSWIM5, RUNX1, MAPKAP1, INSIG1, IKBKE, DPY19L1, CNOT1, RPL21, ANXA2P2, DNAJC12, CDCA8, ITGA10, SLC25A19, INPP5D,
PPP6R2, MMP14, PRECSIT, PKD1, KIRREL3, MACO1, ZNF765, IFNA10, TMBIM6, URB1, TRIM67, SRRD, MORC2, HSDL1, DGAT1, RGL2, SF3B2, EXOC6, TCF4, GMCL2, HCFC1R1, MBOAT1, LIPM, ZNF709, DDX43,
EIF2B5, STAT2, MLST8, ZDHHC13, YIF1B, HIP1R, TAC1, RANBP6, ZNF552, SEC16A, DEPDC7, SLC25A40, USP24, DAOA, UGT2B11, SNAI3, CLK2, PXDN, EID2, KCNMB3, LAG3, C12orf56, ZNF776, WFIKKN2, PNPLA3,
HDX
